TG(18:2(9Z,12Z)/22:5(7Z,10Z,13Z,16Z,19Z)/22:2(13Z,16Z))
Homo sapiens, Harmonizome dataset HMDB Metabolites of Enzymes

Link: http://www.hmdb.ca/metabolites/HMDB52806
Set type: metabolite
Association: protein-metabolite associations by manual literature curation
Measurement: association by literature curation

Genes (34):
MGLL, LIPE, CPT1A, APOE, CEL, LIPA, LIPC, MTTP, PNPLA4, APOB, MOGAT3, CPT2, SLC27A1, PNLIPRP2, MOGAT1, CD36, LIPF, CPT1B, LPL, PNLIPRP1, LIPG, PLB1, MOGAT2, DGAT1, P4HB,
PNPLA3, APOA5, APOA1, APOC3, APOA4, CES1, DGAT2, CETP, PNLIP
